Organism: Homo sapiens
Source: Harmonizome dataset DISEASES Text-mining Gene-Disease Association Evidence Scores
Set type: disease
Association: gene-disease associations from automated text-mining of biomedical literature
Measurement: association by text-mining

Genes (19):
RBX1, ZNF384, HOXA13, TPBG, KIF11, CUL1, DLK1, SKP1, JAG1, EIF4EBP1, GPC3, NOTCH1, DLL1, PTEN, CDH2, CCNB1, TERT, RB1, SRC

Set: invasive bladder transitional cell carcinoma
